Organism: Homo sapiens
Source: Human Protein Atlas

Genes (157):
NOX4 GLIS2 FARP1 CLTRN HNF1A ACSM2B DHFR HPN SHMT1 SELENOO SESN2 PRODH2 P3H2 ARSF EBNA1BP2 PKHD1 SLC5A10 SLC47A1 ABHD6 FAM20C OR2T11 TM6SF2 ST7 PAH XYLB
ARSB ACSM2A GLYAT SLC13A3 AL354822.1 BICC1 AGXT2 PTH1R CRYL1 AK4 PTH2R PLEKHA6 RNF212B ABCC6 CLDN10 POU5F1 SLC22A5 TBC1D19 ELFN2 TINAG ENSG00000272297 CAPN12 LGSN SLC5A8 DIO1
NPR3 UPB1 MAP3K21 UGT2A3 KIF12 SEC16B DECR2 TEN1 RASSF4 SLC16A4 ACSF2 AC005726.1 TMEM174 OR2T10 KCNK5 SUGCT NIPSNAP1 FTCD A4GALT CNKSR3 SLC22A2 SLC28A1 SLC2A9 SNX29 NAGLU
SCNN1D AGMAT RSAD1 GALNT14 PANK1 HAVCR1 PDZK1 DHTKD1 SLC16A12 OR9Q1 ALDH8A1 TNFRSF14 FCAMR RAB11FIP3 FMO4 ANKS4B OOSP1 LRP2 PLG OR4F15 OR2T2 CCDC198 ENSG00000251357 EVA1A DHRS4L2
SLC16A9 SLC22A24 FBXO17 SERPINF2 XKR9 SLC22A12 BLID GGT1 SLC22A7 SLC7A13 PAPLN CUBN ENSG00000269547 EHHADH SLC6A13 FRAS1 TRABD2B SLC17A1 CDH6 PKLR CYP21A2 SLC22A6 SLC5A2 GLIS1 LIN52
GLYATL1 CLEC18B LRRC75B SLC34A1 BHMT DPYS FIGNL2 CTAGE1 OR2T29 KCNC3 OR2T35 D2HGDH SLC37A4 CLEC18C ENPP6 PMS2 STRA6 NHS MIOX ZYG11A PLEKHA7 BHMT2 ZNF365 SLC5A12 OR2G6
ENSG00000285330 SLC3A1 SLC13A1 PLCH2 TBC1D13 ACMSD PCK2

Gene class: Single cell expression cluster 88: Proximal tubular cells - Transmembrane transport
